localization within membrane (GO:0051668)
Rattus norvegicus, miEAA, GO Annotations indirect mature

microRNAs (1):
- rno-miR-124-3p
